# HCC827 Secretory S3 30609389

Organism: Homo sapiens
Source: Enrichr library SubCell BarCode
Set type: proteins located in a subcellular compartment
Resource: http://www.subcellbarcode.org/

Genes (379):
ABHD16A ACE ACSL4 AGPAT4 AIFM2 AMER1 AMFR ANGPTL4 ANKIB1 ANO9 APOB APOE APOL1 APOL2 ARHGAP45 ARL4D ASAH1 ASPNAT ATRAID B3GALT5 BAIAP2L1 BLTP2 BMP1 BMPR1B BMPR2
BTG3 C1orf115 C4BPA C6orf89 CAT CCDC107 CCDC134 CCDC138 CCNY CDC42EP1 CDIPT CDK5RAP2 CDON CELSR3 CEP164 CEP350 CHPF2 CLDN12 CLSTN3 CNIH4 CNP COL18A1 COLGALT1 COQ3 COQ4
COQ6 CP CREB3 CREB3L2 CREB3L4 CRTAP CSF1 CTDSP2 CTSS CTSV CUX1 CX3CL1 CXCL6 CYB5A CYBC1 CYP27B1 CYP2J2 CYP2U1 CYP4F11 DAP3 DBT DCBLD2 DENND2D DLD DLST
DNAJB11 DNAJB9 DNAJC10 DNAJC18 DNAJC3 DOCK10 DOCK11 DOCK6 DOCK9 DPAGT1 DPM3 DUSP22 EBI3 EDEM2 EDEM3 EEA1 EFNA5 EFR3B EGFL7 EMC6 EMC7 ENTPD7 EPHA4 ERV3-1 ESAM
EXPH5 F8 FAAH FAM177A1 FAM20B FAM241B FARS2 FAT1 FBXL2 FGF13 FGF2 FGFR1OP2 FGFR4 FGFRL1 FICD FN1 FOXRED2 FRAS1 FREM2 FXYD5 GCC2 GDF15 GGT7 GJC1 GLRB
GNPTG GPC1 GPC6 GRB2 GRK6 GRN GTPBP10 GXYLT1 HINT3 HLA-DMA HMGCR HPN HS3ST1 HS6ST1 HSD3B7 HSPA13 HSPG2 HTATIP2 HYAL2 HYCC1 IGSF8 IL10RB IL6R INF2 IP6K1
ITPRID2 ITPRIPL2 IYD JAG1 JOSD1 JPH1 KGD4 KLF13 KLF6 KRTCAP3 LAMB1 LAMB2 LAMB3 LAMC1 LAMC2 LAPTM4A LFNG LGALS1 LGALS8 LGR4 LIPG LLGL2 LMLN LRCH4 LRP12
LSR MAGT1 MAP3K11 MBP MBTPS2 MCOLN3 MELTF METTL17 METTL8 MFAP3 MFGE8 MFSD12 MICA MMP1 MPDZ MRM1 MROH8 MRPL18 MRPL3 MRPL42 MRPL50 MRPL55 MRPL58 MRPS11 MRPS12
MRPS15 MRPS18B MRPS2 MRPS22 MRPS23 MRPS24 MRPS25 MRPS26 MRPS27 MRPS33 MRPS34 MRPS35 MRPS6 MRPS9 MSLN MST1R MT-ATP8 MUC16 MUC20 MUC5B MYLIP MYO1B MYO1C MYO1D NAGLU
NAPEPLD NAPSA NCR3LG1 NEIL3 NEO1 NET1 NGRN NHSL3 NICOL1 NIPA1 NOA1 NOMO2 NOTCH1 NOTCH3 NR1H2 NRAS NRP2 NRSN2 NTN4 NXPH4 OAF OGDH OGDHL OLFML2A ORMDL2
OS9 P3H1 P3H2 P4HA1 PARP16 PCDH1 PCDHA13 PCDHAC2 PCDHGC3 PCNX4 PDGFD PDHA1 PDHB PGRMC1 PHLDA2 PHYH PI4KA PIAS1 PIGL PIGO PIGP PIGQ PIGT PIP5K1A PIPOX
PITPNM3 PLA2G12A PLAU PLAUR PLCXD1 PLEKHD1 PLEKHH3 PLOD1 PLOD3 PLP2 PLSCR1 PLXNB3 POC1B PPM1L PPP1R16A PRADC1 PRDX4 PTCD3 PTGS1 PTHLH PTPRS PTPRU RAB23 RAB8B RAP2A
RASA3 RCE1 RCN2 RELT RGS17 RINT1 RNASE7 RNF149 RPS27L RRBP1 S100A10 SAA1 SBSN SDF2 SDF2L1 SELENON SEMA3E SEMA4C SEMA4F SERPINA3 SGCE SGSH SLC35G2 SLC41A3 SLC49A3
SLC5A6 SMPD1 SNAP47 SPECC1 SPSB1 SRPX2 ST3GAL5 STARD9 STC2 STRA6 STS SUSD1 SUSD2 TAOK2 TCIM TCN2 TCTN2 TGFB1 TM2D1 TMEM131L TMEM167A TMEM231 TMEM256-PLSCR3 TMEM92 TOR1A
TOR1B TOR2A TOR3A TP53I11 TPBG TRIM4 TRNP1 TSPAN10 TTC7A TTC7B TUSC3 TXNDC11 UBE4A UGGT2 UNC45B USP46 VASN VEGFA VIM VMA21 WDR20 WDR48 WNT7A WWP1 ZBED5
ZBTB1 ZNF253 ZNF408 ZNRF1
